Organism: Rattus norvegicus
Source: DrugCentral

Targets (7):
- Adra1a (adrenoceptor alpha 1A): pKi 6.13; gpcr
- Adra1b (adrenoceptor alpha 1B): pKi 6.13; gpcr
- Adra1d (adrenoceptor alpha 1D): pKi 6.13; gpcr
- Adra2a (adrenoceptor alpha 2A): pKi 7.52; gpcr
- Adra2b (adrenoceptor alpha 2B): pKi 7.28; gpcr
- Adra2c (adrenoceptor alpha 2C): pKi 7.52; gpcr
- Htr1a (5-hydroxytryptamine receptor 1A): pIC50 5.59; gpcr

Compound: brimonidine
